positive regulation of cardiac vascular smooth muscle cell differentiation
Homo sapiens, Gene Ontology annotations

Any process that activates or increases the frequency, rate or extent of cardiac vascular smooth muscle cell differentiation.

Identifier: GO:2000724
Synonyms: positive regulation of heart vascular smooth muscle cell differentiation
Parent terms: is a positive regulation of vascular associated smooth muscle cell differentiation; is a positive regulation of cardiocyte differentiation; is a regulation of cardiac vascular smooth muscle cell differentiation
Regulates: positively regulates cardiac vascular smooth muscle cell differentiation
Aspect: biological process
Evidence codes: IMP mutant phenotype; ISS sequence or structural similarity

Genes annotated directly (3):
- GPER1 (G protein-coupled estrogen receptor 1): involved in, IMP PMID:23840305
- MIR1-1 (microRNA 1-1): involved in, ISS
- MIR145 (microRNA 145): involved in, ISS
